microRNA set: DNA strand elongation involved in DNA replication
Species: Homo sapiens
Database: miEAA, miRPathDB GO Biological process mature

microRNAs (1):
hsa-miR-193b-3p
